Organism: Homo sapiens
Source: ChEA3 tissue library, circulatory
Content: genes co-expressed with the factor in samples of this tissue

Co-expressed genes (300):
RP11-98F19.1, AC009518.3, RP11-3L10.2, OR7E115P, RP11-107C16.2, MTND6P24, OR7A10, GSTM2P1, AC005255.6, SUN5, OR10J3, FUT7, LLNLR-304A6.2, ACR, POTED, NHLH1, SMTNL1, USP18, ACTRT1, SLC8A2, RP11-54P19.1, DCLRE1CP1, CMPK2, HSD3BP1, RAX,
ETV7, MTCO1P47, RSAD2, HBM, MC5R, CDC42EP1, IFIT1, BNIP5, RRH, IFIT3, PTCD2P1, MIA-RAB4B, IFIH1, SMIM23, MX1, RIGI, FERMT3, HELZ2, ISG15, IFI6, IFIT5, TRIM14, LRIT3, RP11-107C10.1, OASL,
HSD17B3, OAS1, OR2K2, OAS2, IRF7, TEKT1, SLC25A28, RP11-195E2.1, PNPT1, RTP4, IFITM1, FBXO39, OAS3, SP110, SLC5A11, HERC6, EPSTI1, MX2, TRPM1, SHFL, PARP12, RP1-102E24.6, RP11-589C21.2, FUCA1P1, RPS20P23,
MAJIN, DDX60L, HERC5, USP36, TAP2, CTRB1, SNAPC1, RIPOR1, TDRD7, FAM194C, IFNA20P, AMH, NKX2-4, SQSTM1, VWA3A, RP11-12D24.6, IFIT2, PTBP1, CEACAM20, RP11-126O22.1, OLIG2, AVPR2, RP11-466G12.3, OR51R1P, GNAT1,
ABCB11, PRAC1, DTX3L, MYD88, RP11-1277A3.2, RP4-641G12.3, NXF5, KCNG3, PARP10, USP41P, ATP2B3, CPLX3, MTND1P2, UNC5CL, RPL36P20, THEMIS3P, SLC15A3, PARP9, BATF2, HMGA1, TRIM25, IFI16, ERN1, GDF15, TWNK,
RP4-713B5.2, NOP14, SAP130, RP11-686D22.2, PML, RP11-338O1.3, GH1, RP11-1348G14.6, FOXA3, ZNF296, CCNB3, FNDC8, DHX58, NPBWR1, CD207, ZCCHC2, CLASRP, RP11-55J15.2, TECTA, CYP1A1, MRGPRX4, EGFL7, CCDC181, SHISA5, SLC10A5,
FUNDC2P4, FAM24B, RPL7P35, RP5-1055C14.6, EPHA2, PATL1, SF1, HLA-DOB, CXorf58, RP11-476C8.2, SRMS, NEURL3, DHX37, RP5-874C20.7, ADAR, AC002314.4, HSD3B1, CD274, SH2D4B, DDX60, SP6, GRIK4, SLC35G2, ACSM4, MARK2P5,
SPMIP4, FOSL1, NLGN3, ZNF385A, CMTR1, PLAC8L1, OR52R1, HSD3B2, XPO5, GJB5, PYY2, PRR22, MIPEPP3, OOSP1, RP11-108F13.2, SYCE2, PRPS1P2, HSF5, SRP68, VSX2, AC017079.3, UBTFL6, FBRS, RRS1, CDV3,
CHRFAM7A, RP11-408A13.2, GPR4, PPP2R2DP1, KCMF1, DASS-161H22.6, AP3D1, OR7E26P, IL4I1, OLFM5P, BCAN, GMEB2, TRIM26, PLSCR1, HPDL, HPX, GOLGA6B, STX1A, PRDM10, TEKT5, GPR142, TMIE, RNF133, TAP1, SP140L,
FCF1P2, LY6G6C, CTC-260E6.9, ATE1OSP, STRN4, PRKD2, PKN1, TRIM21, LRRC59, IL15RA, RP11-2C24.5, AOC2, PPP1R18, DGCR8, ACIN1, SAMD9, OR52K3P, HSPA5, CTC-280C13.1, ARL14, UBQLN4, SLC12A7, PTPN23, RP11-686D22.3, PRDM4,
EIF4G1, OR5B12, CTRB2, RP11-50B3.1, CPO, DRICH1, SOX7, UCP3, RP11-1319K7.1, RP11-195E2.2, RP11-456N14.6, ZYX, GIT1, SLC38A3, ZNFX1, UNC93B1, GOLT1A, RP11-104H15.12, GPATCH1, CTD-2195M15.1, ANO7L1, ZC3H18, RP11-451O18.1, RP11-241K18.2, OR52M1,
TAS2R5, PRSS51, ZC3H3, AKAP17A, BRPF3, CANX, PPRC1, LY6E, GTF2IP23, EFCAB8, CAPN15, PLPBP, RNF148, NLRP9, CBX1P3, CORO7-PAM16, UGT3A2, AC021106.1, RP11-203P23.2, IFI44, KLRG2, DDX31, OGFR, HEPN1, NCOR2

Transcription factor: SOHLH1 (spermatogenesis and oogenesis specific basic helix-loop-helix 1)
